microRNA set: trans-synaptic signaling by BDNF (GO:0099191)
Species: Rattus norvegicus
Database: miEAA, GO Annotations indirect mature

microRNAs (1):
- rno-miR-132-3p
